Organism: Homo sapiens
Source: TFLink, small- and large-scale evidence (part 1 of 5)

Targets (16188):
SH3RF3, ARF5, MRNIP, RUSF1, CHAC2, TMBIM6, PTTG1, OTX1, PPP2R2D, SDCCAG8, PCBD1, UBQLN4, NFE2L3, GADD45B, PRDX3, ZNF418, ARFIP2, PNPLA4, ANKRD18B, SASH1, ADGRV1, SPATA6, WDR81, MRO, PPP1R3B,
EFCAB6, DOP1A, FHIP1B, ELP4, STAMBPL1, TBR1, UTP15, HSD17B1, NOM1, NEK2, REN, KDM4B, TFEB, RNF214, GREM2, MRPS15, IGSF23, CDH23, TSTD1, CENPX, RNF141, SLK, LOXL2, MICU3, THOC6,
PODNL1, BIRC6, LGALS2, PRSS51, PSME1, TEKT3, PCDHGB5, CEBPZ, TRIM46, HR, LUZP4, NBAS, CADM3, WLS, CHRDL2, STOX1, CDCA5, AK3, ARHGEF26, RRM2B, TMC8, EEIG1, ACTA2, L3MBTL3, BCAT1,
DRAM1, IMMP1L, TPRA1, EDC4, BMI1, ACSL4, ULK2, ZNF595, PIK3C2G, KPNA5, SLTM, TH, RBM19, TRABD2B, NAGPA, PFDN2, RANBP6, RINL, FLOT1, SEC16A, CYP2S1, SLC4A5, GALNT6, TNFRSF21, TENM4,
DENND5B, WDR49, NVL, LRCH3, OPALIN, BTN3A3, TGM2, ANKS3, ZNF511-PRAP1, ATP11A, DDX23, MRM1, AMOT, NUDT21, PODXL, DOCK4, CLRN1, CEP41, PPP1R37, ANKRD13B, HIPK1, SLC5A3, TRAV12-3, FAM78A, SCOC,
POLR2K, LSM4, EFCAB3, BLOC1S6, ANKZF1, CSRNP3, MRPL24, EPCIP, RBMY1A1, CHTF8, TRAJ26, OAT, CT45A10, KCNH7, ACAP3, PABPN1, ZRANB3, EIF2AK2, YPEL4, SON, PLEKHH3, PLAUR, FAM222A, REG4, MLH1,
C10orf90, NKIRAS1, BICD2, FAM161A, CNTRL, TM9SF1, LACTB2, ZSCAN22, CMTR1, SFTPB, CIC, SFT2D3, IGSF3, KIAA0586, COP1, AOPEP, LAMTOR2, NMD3, ZNF559, TRIM64C, NUP85, MEIS3, ZBTB35, SPN, HNRNPU,
RERE, LHX2, SLC67A2, ARF3, TRIP11, PPIB, SPMIP6, CPEB1, ATP10A, PIP5K1A, TUBB2B, FAM131C, MANBA, ARFGAP1, GRIFIN, FASTK, TJAP1, PROM2, NAGA, BEX2, SLC7A10, BMPR2, GNB2, MEF2B, DUOXA2,
PCCA, GSC2, ZNF843, KLLN, GRM3, TTC19, TPGS2, ELF2, KCTD8, HOXD13, CD300E, ADGRD1, MBOAT7, SPDYC, TXNDC9, S100Z, NR4A2, FOXE3, MITD1, BCAR1, RNPS1, CAPN13, GUCY2D, NDUFA5, CCDC175,
HDGFL2, NRN1L, SLC5A2, NELFCD, PUM2, SBK1, GUCY1A1, CHTF18, PCBP1, CBX7, CAPRIN2, FAF1, CDC25C, PCDHA11, PPP1R1A, ATG16L1, FNDC5, KMT2C, ATP7A, ZNHIT1, IL1R1, ADCY1, RNF149, MALSU1, ZNF83,
DPAGT1, CSNK2B, RPS6KA6, SUV39H2, FBXL6, INSC, NT5DC4, ITSN2, AIFM2, CCDC144NL, PPP5D1P, RBM22, MOCS3, TRAPPC10, UBE2E2, ZKSCAN4, TEC, DLG2, DDAH2, CRYL1, RHEX, CEP95, IBTK, WDTC1, WNT10A,
TRAPPC11, ZNF608, DRC11L, GSTM3, MRLN, FAM76B, THAP8, MIGA2, ZNF324B, SNPH, EMID1, RNF185, MAPK1IP1L, B4GALNT2, ZNF80, PPARD, ANO10, COPG1, FLT3LG, SLC25A6, ATG16L2, TRDV1, VRK3, GLRX, NME5,
MT-ND3, RNF207, ATG7, HPDL, SCO2, PITHD1, RPL39, VAMP3, MYL4, MIDN, SLC1A2, CRTC3, CACNA1F, LMCD1, CD1E, SLC66A1LP, GK5, RAB3IP, BTLA, MTERF3, CXCL6, IDH3A, TRMT9B, SMIM22, SYT1,
NUS1, TTLL1, ISG20, COX8A, ZNF682, RSPH14, MAP2K3, CMTM6, TMEM229A, BRD3, ADGRG2, KCNH3, KIAA1549L, NOL11, ZNF626, LDLRAD1, UFM1, DDIT4, PSMD8, MRPL9, SUPT16H, DHRS7, VANGL1, RASGRP1, GSTM4,
TCL1A, RPL13A, AKR1D1, IFT25, OSBPL8, ATF7, PALM, DENND2C, PSD2, NT5C1B-RDH14, PTEN, STKLD1, COA4, CNBD2, CARTPT, SPRY3, P2RY8, CDKN2B, MAN1A1, NDUFB4, RGL1, SNCAIP, WNK3, DNAJC24, XKR6,
CIAO2B, ZNF136, ARHGEF6, GRM2, MARS1, CCT2, CYP4F11, AKNAD1, DBN1, TESC, KLK15, GNL3L, CD63, EDDM13, BCL7A, RNASET2, OXGR1, PHYKPL, FAM89A, FEZF2, PRP4K, RAP2A, CIMIP1, BORA, SLC16A13,
SPTY2D1, PGK1, C1QTNF1, ALG11, NUDT17, IGF2R, BORCS6, SS18L2, GBF1, C8orf76, VAV1, TRIQK, PPP1R15B, CTNNA1, CHD7, KRABD5, SMIM36, COPS4, TRIM44, TMOD1, PRRC2A, CDC42BPB, CSRP1, POLD1, ATAT1,
PRICKLE2, MYO5B, SLC33A2, GARIN1A, TUNAR, SOCS3, NR1H2, LRRC74B, HELT, ARMC9, TCOF1, TSSK6, QKI, AACS, PPP1R16B, KYNU, GPR65, PPIL3, CUTC, HNF4A, MLLT1, SLC9A2, NFIA, LNX2, ARHGAP6,
SLC30A7, TULP3, PYCR1, PFN4, TMX1, CEP97, ODC1, ZBTB49, GCC2, STX1B, UMAD1, TRMT11, CCT8, MAB21L1, PRR5L, SLC25A12, MRI1, ABT1, TRIM35, NAP1L1, NEB, HYPK, GAFA3, TCAF1, NRAS,
SHCBP1L, FBXO3, SEC31B, PLPP6, DPEP1, CXCR6, TNFSF14, JAG2, CHCHD10, CYREN, FAM43A, GPATCH8, TSPAN1, ENPP1, ANKRD33, FAM221B, STRAP, PIGY, SCAMP3, PIK3AP1, GPR146, NKX2-2, SPAG16, NUDT11, SLC26A10P,
TXLNB, KCNQ3, CEBPZOS, PCDHB2, RUNX3, CHI3L2, SLC29A2, CHST12, INTS10, SH2D4A, JSRP1, NEDD8-MDP1, DOLK, REXO5, SLC44A3, ROBO2, CASP10, FSTL3, ABCA4, DDX18, FN1, MRPL57, EMC7, SIRT2, ERBB2,
UGT1A6, ADGRB3, RPL37A, ARHGEF1, OTOP1, PEX5L, PLPPR1, ANGPTL2, IKZF4, TIMP2, TAF2, CALB1, SEC16B, BMP3, PROKR1, SHISA8, EXD3, TXNIP, SNTB2, TAFA3, PDGFB, DDX31, FLOT2, ITFG2, LEKR1,
RASL10A, NPHP1, ADPRM, ZNF267, RGS16, XPOT, GPR55, CACNB3, CPS1, CT62, SARM1, MAP2, ADAMTSL5, ZFYVE28, CEP164, INSIG1, PUSL1, AHRR, CREB3L1, SMIM12, SPAG1, LYSMD3, NEIL2, CD164, RIOX2,
KLF1, ARHGEF38, MORN5, SLC5A7, LANCL2, MLST8, SNX14, ZNF221, ATP6V1E1, RAMAC, FMC1, ZNF438, FAM162A, CETN1, SLC25A33, CD2BP2, ABHD13, GPR31, EFNB1, PIK3CB, MPHOSPH9, DTX3, GNE, TRIM16, PPP6R2,
RCAN2, PRPF38B, SYNPO, TNS3, SLC1A4, IFI27L1, CYP4B1, SLC25A48, MRPL47, UQCRQ, METTL2A, ERI3, SNX19, MAEL, MAN2A2, VAMP2, ELF4, PMVK, WWTR1, CEP104, CPXM2, PARG, TMEM248, PROSER2, NLRP7,
MRPS30, FKBP15, VPS37B, H1-7, ST7, THAP1, HYAL2, PRMT3, CC2D1A, PNO1, TIMP4, SYT14, ALDH18A1, TMEM50B, APOBEC1, CHAF1A, RNF44, SAMD11, CHST8, MYOZ3, MFRP, KRTAP5-11, AP4B1, L1TD1, RAB11FIP1,
YBEY, CDAN1, DUSP15, RCC1, IGLV10-54, FAM169A, TMEM200C, OSR2, CLN8, ARSD, PRMT2, ZNF793, GOT1L1, SLC25A15, SCGB1D2, SEMA3D, PIK3CD, EEF1AKMT1, ACOT6, SAR1B, SHC3, ECE1, IRS4, NOC2L, LCP1,
SMG1, OPHN1, AXIN2, LRRC2, DYNC1LI2, TSKU, CRACD, UGT2A3, MTURN, TM2D1, ARHGAP40, ECHDC1, ARHGAP29, GGT7, TAF9, EFCAB11, CRTC1, RPL26, PRDM4, CFAP20DC, CARD6, NGEF, OMG, GRHL3, SHFL,
PRR7, S100A10, DDAH1, WRNIP1, ZNF506, HMGN3, RAB11FIP4, TRIM16L, CCDC91, MON2, KIF3B, PRR5-ARHGAP8, RND2, UBE2L5, SYT13, LSM10, SYT11, KDM5A, IRX1, LYSMD4, LARP7, HNRNPC, RBM7, PGAM5, EHF,
ARRB2, ZUP1, RPS15, TRMO, SLC61A1, SEMG1, MS4A4E, SLC1A6, PHACTR2, NTF3, MAST1, RELL2, IDE, CAPN10, STRN3, PTP4A1, LOC102724159, ANKRD36, CADM1, ST8SIA4, TP53INP1, TLX1, HSPA14, ETV6, CDH13,
HNRNPA2B1, C1orf146, TRPC1, DENND4A, C1S, FDXACB1, TRAF1, AUNIP, CHLSN, CYP1B1, ERGIC2, LONP2, ITM2C, ZSWIM6, ZNF827, DKK1, CD9, PRR12, LIG1, THOC7, SUPV3L1, TONSL, PPARGC1B, L3MBTL4, AOAH,
HAPLN1, METTL18, CCNJL, OR10AD1, CMTM4, ATP5MF, PLTP, CWC22, ADA2, MAPRE2, POP7, CD53, USP51, CXXC5, ZNF654, HRC, NCAPH, EPCAM, H3-3A, C20orf96, ZBTB37, HP1BP3, ZNF570, NDUFS1, RIN2,
CDC27, CGAS, TWIST2, FOXL1, LGI4, EIF2S1, RMI1, EREG, ZBTB8B, NIPAL4, TRIM6, MYT1L, COPZ1, IGLV5-52, ELF3, BPIFB4, ZNRF1, NUFIP1, CASTOR3P, IFFO2, ACOT8, MRPS17, DRC8, RCOR1, FZD10,
CCDC102A, FAM161B, COL4A4, NOX1, GNG5, AJAP1, OBI1, CCDC89, SCN4A, SERPINF1, JOSD2, FAM120AOS, GPA33, CD177, ZNF233, SLC8A3, DLD, FAM218A, AASS, PRMT5, CYBC1, GORASP1, SEC14L5, DNAH3, KRT3,
QNG1, DDX25, CPSF4L, CPEB3, CD33, BBS12, IGSF21, FAM3D, ZNF74, TEX38, SCPEP1, DGKH, TLX3, HMG20A, ZNF222, PDCD2, C17orf58, EID2B, AMMECR1L, AWAT1, NPRL3, ZNF362, TRIM60, BTBD9, INS-IGF2,
WDR24, KLF16, WNT4, FBXO44, GIT2, ZEB2, IQGAP3, COL26A1, POLR2H, CXorf66, TRAIP, SRGN, KDF1, PRR11, GRPEL2, SYNJ2, CNNM2, TMEM78, ADGRG7, WSCD2, DAGLB, GATB, SMPD3, FAM151B, GRIP2,
ARMC8, PACC1, TERF2, GMIP, ENOSF1, KLHL5, THAP12, GSR, DZIP3, C1orf232, DNAH17, FAM153B, RACK1, FYRD1, C4orf50, ALG9, RGS7, BTBD2, RNF41, GBGT1, SLC39A6, KARS1, VPS18, BBS5, MAN2A1,
LFNG, SLC10A3, CD96, C6orf141, ABHD10, PLCD4, FZD6, PFDN5, THRA, DAZAP2, PLEKHJ1, HECA, AICDA, ARID4A, ELAC1, UBAP2, SGMS1, ESYT3, LRPAP1, UNC5B, MTM1, TMPRSS3, RAPGEF3, SLC3A2, MAFA,
CD302, RSPH1, DDIAS, ZNRF3, SCD, CEBPD, PYGO2, DNAJC7, PARP10, UBE2E3, EIF4E1B, FBXW11, PRTFDC1, SLC25A51, CCDC14, TGM5, NOL3, SLC9A9, TNNT2, DPY19L3, TAP2, SLC38A10, ZNF213, RNF213, INSIG2,
CERCAM, ZNF317, CTNNBIP1, ABHD17C, CD83, ZNF841, CDC16, SEZ6L2, HINT1, ANXA5, MYO16, DYNC2I1, CDK15, DNMT1, ATP6V0B, C3, TTYH1, PLCB4, TENT4B, EMC1, ADAT2, AVP, SRPK3, TSPAN10, SLC25A23,
TMX2, GNA12, CASR, GSG1, AHNAK2, INA, ARG1, GABARAPL2, LIMD2, TOPAZ1, ZNF14, FAM117B, SLC6A7, ORC4, XCR1, RAI2, CETN3, MASP2, DMGDH, FAR1, FBXO38, ANO7, STAG3, CFAP74, HSPB2,
FAM90A1, CASK, ARHGAP10, IRAK1, NKAIN1, ZNHIT2, OTOF, DAP3, ZC3H8, TRBV14, SH2D6, MAP4K5, ACTN3, TMEM218, PRKCQ, WDR4, TC2N, HINT2, SLC25A1, PI4K2A, MIEF2, SYNM, NYNRIN, RNF32, TMEM139,
IL12RB2, MTG1, FAM187A, PWWP2B, SLC12A3, HLA-F, RAB43, IGFBP1, FASTKD5, ZNF333, RGS1, ZNF490, PRRG4, SC5D, PANK2, ATP8A1, SAGE1, KASH5, TMEM182, CYP3A5, ACSF3, DNAJC4, DGKE, SLC5A5, HNRNPH3,
TMCO1, FBXO9, ZMIZ2, MATN4, PPP2R5C, LMBRD1, PRTN3, SLC25A18, DOCK6, TRIM63, SLC25A16, RBM23, CDK14, AMDHD1, CDC73, WDR46, TBL2, SERBP1, NDUFB7, SETD3, ROR2, AP1AR, RBMS3, PHF12, QSOX1,
SIGLEC9, EFR3A, VSIG4, ACTMAP, HSPBP1, OR1C1, ADAM10, CCNYL1, LEPR, FADS6, ALDH6A1, CDC50B, DCLK1, HOXA4, DPH1, MARK1, COL5A3, ELOA3DP, MFSD1, SCUBE3, BSDC1, ADRA1D, CNTN1, CDX4, CENPO,
BOD1, JMJD1C, THOC1, JUNB, NAA50, GSG1L, ANKRD7, NOL10, GPR6, OLFM4, ORC3, BCR, IL4I1, RMDN1, GRIN2A, KPNB1, COX7A2L, COL1A2, TDRD7, DDHD2, HOXC9, GLUD2, EIF4EBP2, SPSB1, HPS6,
DUS4L, PDZRN3, ABHD5, PPRC1, TMEM65, ERCC4, MED6, CRIP2, MOB1B, CD101, RASL11B, SLC9A1, ACRBP, ROM1, POMT1, ZNF43, FBXO16, UBE2Q1, PXT1, GTF2IRD1, PRKN, ARHGAP44, ZNF202, EXOSC6, DHX40,
LYPLA2, INSYN2B, RFLNA, SLC2A2, TCF24, IGHV1OR15-9, EGFL7, DRC5, NUDCD3, EIF4A2, CERK, PM20D2, SIRAL1, DYNLT2, ZNF16, ANAPC16, NDUFA11, TMPRSS4, PAQR8, APOO, TMEM221, SHROOM2, TMPRSS12, PTOV1, IGKV2D-30,
RNF111, TMPRSS11E, NSL1, GPR160, FOXD1, ZNF544, HRNR, ICA1, IGDCC3, EIF4G1, WEE1, CKMT2, GPRASP3, HSD11B1L, TMEM128, WWP2, KCNA3, ADCY6, SMS, SMAD1, ADAM32, SLC38A8, AFF2, NHLRC2, STK3,
NADK2, TSHZ1, LEMD3, SBNO2, ONECUT1, C4orf33, CSNK1G3, BBLN, BAG3, CCDC163, ZDHHC1, TMEM235, RNF114, MTNR1B, DNAJB12, ZNF431, SMUG1, UBR4, ZBTB16, SDK2, ETV3, GPR157, PODXL2, MT-ND6, FAM241A,
SIRT3, TGFB3, GKAP1, PCDHB5, SYK, DPYD, SLC22A12, AGPAT3, GMDS, LAMTOR4, ZFAND4, CCDC121, ZNF813, MRAS, ZNG1E, LONRF1, KCTD21, C4orf54, DPM1, DIRAS3, VTA1, LAMTOR5, CDC25A, CD81, CRLF1,
CMTM3, NOP58, EVPLL, SEMA7A, HOXA1, AKIP1, CCDC8, DPYS, ARHGAP18, CELSR2, MEF2C, ZNF783, CTSG, CEBPB, ZDHHC16, H2AC11, ZFP36L1, PPP2CB, DHX34, ARL2-SNX15, SPATA9, C19orf73, MATN1, SPR, CELF1,
QRICH1, RD3L, FAM89B, FAM50B, SAPCD2, UGT2B7, PLEKHA8, ZSWIM5, MB, UBFD1, FUCA1, ZNF45, NLGN4Y, LRRC4, UAP1L1, LRRC57, TSPAN5, DBF4, RAB32, ILK, PSMB5, ADTRP, KRTAP5-10, AFAP1L1, ADNP,
LRP1B, MCM5, PHC3, SLC4A3, PLEK, TUBGCP6, DRD3, PCDHGB2, RPL15, VSX1, BTBD3, IQSEC3, RALGAPB, BTBD6, HCST, LIPT1, NALCN, ARIH1, MEOX1, RWDD2B, KLHDC8A, SLC43A3, LPAR2, SH3D19, RCN2,
TOMM7, SPART, ERMP1, TMEM185B, HAVCR2, MYCBPAP, PARP6, ELAVL3, EIF2AK3, SLFN5, GYPE, H2AC6, SATB2, KCNJ5-AS1, MRPL36, MFSD12, CCPG1, UFL1, TTC23L, SREBF1, BCOR, BCCIP, CPSF7, AP3B2, NTRK2,
KCNN1, FAM182B, GSX1, LMF2, C4BPA, ZCCHC17, SLITRK6, ZNF853, MYORG, FBRSL1, SMCHD1, PPP1R12C, RIF1, RECQL, CDH10, CLCN4, VAV2, PRLR, ELOVL4, RECK, NF1, HOXB7, ZFP91, TBC1D5, BOP1,
SNAPIN, ZNF683, POLR1D, ITIH5, CCNL1, FBXO36, GTF2H4, H2AC20, SSB, HSP90AB1, LRRC69, IGHV1-18, LHX4, GCLC, CNN3, NDUFV3, ERLN, SSRP1, NOL4L, SHBG, RELL1, LMNTD2, PADI4, HPCAL1, LRRC55,
ENDOD1, PLEKHA4, NR1I2, ITPKC, FCGRT, ZFYVE19, SMIM20, BLCAP, SLC13A5, XIRP2, HACD1, LCA5, GLIPR1, RBL2, TSACC, EXD2, HMOX1, ZC3H7B, ANKRD17, CCDC120, DDX50, ASTN1, AP1B1, P2RY14, ZNF879,
CDKL4, HLA-B, NR2F6, MKKS, DMTF1, CHEK2, DRC1, HLA-DRA, PFKFB4, PLEKHD1, IP6K2, NUMB, ZC3HAV1, GOLPH3, METTL26, DOCK3, BTF3, ARHGAP8, ACTR3, PRELID3A, ELMOD2, SLC16A2, UQCRB, STX4, TPST1,
RAVER1, PIGV, THAP7, C8orf33, TGFA, PRIM2, RESP18, TBC1D23, GET1, SLFN13, PDE4B, ZNF829, TAF3, RPL4, SFTPA1, RP9, BZW1, OTULIN, GALR2, DIABLO, SRSF9, LRRC41, PXYLP1, MTFR1L, PNPLA6,
ZFY, CTSZ, TEX26, SETD9, PACSIN2, RHNO1, IRF7, TUBB2A, AZIN1, HPSE2, CCNI, CREG1, MLC1, SLITRK3, CBX5, NEGR1, LOC102723971, PTN, NCF4, SFTPA2, LARP1, EHD4, COTL1, FOXF2, CKAP2,
TGDS, OSBPL11, FGFBP3, RPS21, UTP18, SMN1, MAPK6, AVIL, RPL34, RPS9, HP, PDE5A, CAMK2B, GIMAP8, PXN, RPL10L, CCDC69, NUPR2, TRPM4, ITGA10, AHSP, PPP1R15A, LCLAT1, PRR5, TMEM50A,
INPP5D, FUNDC1, POLR3A, CCDC59, NRG3, ZNF821, MBP, BATF3, CLOCK, CENPBD1P, PPIC, UBTF, SLC46A1, MT1H, TRAC, ZFTRAF1, TBXAS1, ALDH16A1, PRKRIP1, NDRG4, ANK1, SLC2A14, SMIM2, SPATS1, DNHD1,
PPFIA1, NDUFS5, FCRLA, GNPTG, RGS14, NDUFC1, ESF1, SGPL1, LY6K, THUMPD3, GDAP2, RBFOX1, CAPN6, ACTR1A, CALB2, TMEM135, NAXE, ZNF354C, MYBPH, APBA3, GPR156, B4GALT3, HNRNPF, CD58, MMP2,
SPAG6, VCP, LPGAT1, NKX3-2, TTBK1, SAP30L, NSDHL, SLC30A9, IFT57, LRBA, IL16, CD244, WDPCP, PEX14, ZNF154, TRMT1L, HADHB, LRRC26, BRSK1, DAG1, ZC3HAV1L, PARD3B, NBR1, PLXDC2, TPR,
TRIM13, HERC1, RABIF, RPL12, WNT3, APBB3, CNOT2, TPGS1, RCOR3, NKRF, LAPTM5, SSPOP, KPNA1, MOB2, ALKBH1, RHOJ, RAB26, PRPSAP1, RBL1, SKOR2, WFDC3, SLC22A17, ERCC3, AUP1, DNASE1L1,
ADGRL2, TPT1, UPP2, INTS1, NDUFA12, ARMC5, CAPZA1, TKTL1, ST7L, LCN1, CSRNP1, ESPNL, UBE2D4, MAP3K15, RNH1, PTGER4, RFPL3S, DPPA2, TRIP6, AP3S1, KRTAP4-2, DHRS11, ACTL8, ARPIN-AP3S2, LUZP2,
CTU1, BEND5, TMEM222, TGM6, VPS51, PLCL1, RINT1, ZNF587, CFAP206, ETV3L, TMX4, PHAX, MCC, RTL8C, ZNF302, CD93, MOB3A, VMP1, MDGA1, NLN, ATF7-NPFF, C5orf34, RARRES2, SLCO1B3, ARHGAP20,
TMEM120A, ASCC3, NOLC1, ELF1, MINDY3, TRAV9-2, DDIT4L, TSR2, SWI5, STARD5, ANKHD1-EIF4EBP3, RBMY1F, FBXO22, SLC38A9, LGR6, RPL41, KIFAP3, KCNK6, KCP, PRICKLE1, ENDOU, RUNDC3B, CARMIL2, NEU2, EIF4G3,
ABHD14A-ACY1, NKX3-1, TCP11L2, M1AP, PRPF4, FOXN3, FXYD3, ELL3, CX3CL1, TMEM121B, RNF139, SFXN2, SEPTIN6, ZNF19, UBE2J2, GOSR1, OXLD1, MGAT4D, CNTFR, RNF222, MAPK8, BLOC1S2, PF4, FAM219A, HRG,
DYNLL2, OBSCN-AS1, POMP, RBFA, DCAF6, GAS2L3, GAB2, TP53I13, TRPS1, ATXN3L, ARMC1, ATP1A3, LAMA3, PTPRQ, UEVLD, OLFM2, BGLAP, FAM133B, HOXC13, ARID3B, HPS3, ALX1, NPY, YWHAB, DUSP19,
H2BC5, ROMO1, IFI44, PNMA2, CNGA4, FGF18, RETREG2, HECTD3, GALNT8, BRF2, ASB5, DDX55, MRPL4, GPATCH2, CEBPA, MAU2, ESPL1, CYP27B1, WASF1, RMI2, COQ4, MCM10, TRA2B, MISP3, COL4A3,
MVB12B, GHRL, PKMYT1, ANKRD20A3P, COL17A1, VNN2, RSU1, OXER1, GPR148, RNF215, ATP6V0E2, KIF13B, SRI, CCN4, SLC22A14, TMEM213, RPL18, RYR1, ADGRG6, SPRY2, POLR3E, TMEFF1, ETFA, SLC39A7, TRAJ18,
WRAP73, RAB11B, U2SURP, UGGT1, NSMCE4A, MYO15A, MTERF2, RFWD3, ALOX5, ZSCAN12, C12orf60, SEPSECS, ZNF268, PDSS2, CA13, DYNLT5, ADORA3, GDNF, PPP1R1B, CYB5R4, KRTAP10-6, CYP2W1, RNF11, TMEM38B, TXNDC11,
CEP120, MTMR8, MT3, OPA3, ABR, DRD2, IRF2BP2, NEUROG3, MT-ND5, CPSF1, MBD1, CHRNA5, CHTOP, RFX2, RFK, RCAN3, C1orf210, AP2B1, PRR22, HNRNPUL2-BSCL2, TXLNA, ZNF729, PLEKHG2, SLC37A1, B2M,
TACC1, CHFR, SERPINE2, DNASE1L3, EYS, TRIM33, ATCAY, PSG4, CISD1, ENKD1, SH2B2, UNC119B, CCL3L1, RASSF6, COL24A1, DRD1, VSTM5, MED27, MNX1, GPR141, GOT1, KCNN2, SPIRE2, C1QTNF6, ZDHHC14,
LYPD8, LSM7, RPS10, LRRC56, CDK2AP2, TTF2, PROS1, HBB, ICA1L, DGAT1, LMO1, NSMCE3, NOP53, PAM, AMPH, CLLU1-AS1, F7, OR9A4, CMIP, CHMP5, CORO1A, MLYCD, DYNLT2B, SERPINB2, KLK10,
TNK2, TNFRSF25, CBR4, HMG20B, ERVW-1, CCDC51, ZNF425, ZFP64, LAMC3, IFT122, FKSG51, TMEM272, KRT83, SESN3, LDB3, DIAPH3, SPDL1, DGCR6L, HOXB5, IL40, PRM3, CAND2, KRT1, R3HDM2, SLITRK1,
CERKL, ACSS3, RFTN1, NDUFAF6, TNFSF10, ZDHHC24, ZNF286B, CNOT6L, PHTF1, TRIM68, ACKR1, TCF20, IL1B, CASP1, ATP5F1C, ADRM1, ANK2, EIF2B3, ACKR2, PTPRN, MRPS25, TTLL12, NFKBID, STAP2, ALG1L1P,
CADM2, AREL1, CTDSPL, DUSP6, PDGFRB, C2CD4B, SPRR2A, METTL13, IFT74, TMEM175, FAM169BP, TBX6, SAFB2, SETDB2, TMX3, AGAP3, ERN1, MRPS31, ATP6AP2, NLK, ATG3, NOD2, SLC25A10, PPIA, HAUS8,
ZFAND6, TMEM125, PFKFB1, WDR1, TRMT44, ITGA4, ANXA6, ENDOV, PDS5A, NAV1, TBCCD1, TAS2R3, TESK1, SLC5A11, SLC9C2, AAAS, ARHGAP32, EPHX4, OR51B6, LRR1, CMC2, GCK, BUB1, TVP23A, MTNAP1,
SERF2, PSME2, CRACR2A, PIGS, PATL1, CCR5, LRRC58, LAX1, RICTOR, EML2, KRT78, TBX21, TCF12, TULP2, H2AJ, RTL8B, TUBB4A, MYO1A, PASD1, TNRC6B, MAP3K7CL, SHOC1, MCEE, DGKD, SIRT4,
SH3YL1, ASZ1, EPHA5, ITPK1, CRNKL1, CHCHD3, SOD3, FAAP100, TNRC6A, RHCE, E2F2, CRADD, RPS2, MRPS16, RGS22, TGIF1, NRBF2, OXNAD1, HSBP1L1, MARCHF4, DCHS1, STK16, DYRK4, KCNH1, PRSS48,
MYDGF, SLC6A19, ZNF223, SH2B1, HES7, C9orf85, TUB, PSMA6, H2BC3, SBDS, TMEM131L, SEC14L2, G6PD, TPM1, ATP5F1E, PCTP, CLEC4A, JRK, F2, METTL17, YIPF7, PRKX, CRPPA, ABL2, SEC14L1,
TMCC1, SLC22A10, HBA1, AADACL4, ERVV-1, KANTR, DHX37, SPATA4, FBXO24, PEAK1, ST8SIA3, WDR55, ZHX1, P4HA3, MRPL52, USP4, ADAT1, PBDC1, EHMT1, RUNX1, RPP25, MFAP1, TCEAL8, PUS10, FANCC,
SUV39H1, TRANK1, ARMC6, GSTCD, PON1, ZNF274, DISP3, ZNF436, PCDHA13, SHISA7, EPSTI1, VOPP1, HIGD1C, GRPR, CABLES1, PRSS16, ZBED8L, AGAP1, FAM124A, UBE4B, SLC28A3, SCYL3, MPP3, ASF1B, C1orf141,
LYRM2, PCLAF, SLC24A2, IREB2, KIAA0319L, CFAP263, PRTG, ARL17A, ASB3, CYB5R5, EHBP1, BEND6, PIKFYVE, PTMS, TMEM178B, TMEM185A, FOXRED1, AMER3, RSPO1, PRR14, RABL6, RTEL1, ZNF488, ARL5A, C16orf54,
TLE2, OTX2, LTC4S, EPHB1, KANSL2, FDPS, DNASE1, TSC2, TST, KCNK5, LANCL1, PTPRE, SMNDC1, TRAV21, EHD3, ZNF728, POM121L12, MC3R, A2M, SPINDOC, GRB10, EXOC6B, ATF5, ZNF773, ZNF487,
MYO6, QTMAN, TIMMDC1, PLCL2, RILPL1, NOP2, IKBKE, DUT, RMND5B, FAM237B, ZNF788P, HDAC4, PDK1, TMEM170B, DDX5, DHFR, MST1R, EIF5B, EXOC5, TSC22D3, HES1, FLVCR1, PRKACB, DLX2, ILKAP,
TRDV3, E2F3, MARCO, CEP57, MCTP1, NSMCE2, SYNCRIP, ANKRD23, SYN2, IL5, ANKRD11, RHOU, DAAM1, EPM2A, DRG1, TFDP1, HJURP, UQCR11, CD68, CCNE2, LZTS3, EVL, TRNP1, ZNF367, EVA1B,
ZNF285, RSRP1, TNFSF15, ZNF718, STAC3, PLA2G5, PROCA1, DKK3, CHRAC1, ATF7IP2, PGD, FGD5, IRX5, SEMA6C, YPEL5, KIF12, RAB6D, AKR1B15, PRSS21, BLOC1S1, RAB11FIP5, ANKRD1, TSPAN4, RPS11, NOP56,
TIMM9, AIF1L, MTFMT, PCDH17, GALNT12, RNF181, HELB, KIF5B, OCRL, SLC9D1, PSMB2, ARMS2, SCN5A, C1GALT1C1L, MAP2K6, SNRPB, PRKCG, E2F5, DDX10, ORC2, SCN7A, GIPC1, PGAP4, MAGOHB, GRB7,
TRIAP1, IGSF10, ANKRD39, WDR70, SLC66A3, SEMA4F, CCL4L1, PPP6C, FGF16, MOSPD1, FKBPL, TULP1, RELN, SEMA4B, HES5, SYF2, FAN1, DHCR7, ABCA5, PPY, CPLANE2, SAP25, TMEM106B, ARMC12, C6orf47,
USP33, GDI2, CHST11, PRPF19, NDUFAF5, EIF1B, GNMT, TMEM86B, EBF1, MAP2K7, EPB41L2, OTUD3, NR0B2, STK32C, SASH3, ZNF501, BIN3, SRRM1, ZNF615, ARHGEF7, THRAP3, KLHL15, LYPD6B, ATAD3A, TET3,
PGGHG, GOLGA8B, APOA2, CDKN2C, CHD1L, SPIB, SIRT1, ACTR8, SLC25A11, MACC1, ZNF526, VPS9D1, GIMD1, PTPRS, DCUN1D4, MYOM2, C15orf61, THYN1, ATN1, TRABD2A, PYURF, SLC25A38, GRIA4, ZNF852, RAB6B,
MGME1, BOLA1, EXOSC4, TRAV41, WDR47, IRF2BP1, SCN4B, HTR3D, FMN2, TEX36, SSH3, TUFM, KNL1, CXCR4, LIPH, TRPV4, KY, HSPA12B, AKAP8, POLL, AFF3, STMN3, ING2, CEACAM7, S100PBP,
HACD2, ECHS1, CCND3, ZMYND8, WNT9A, TJP2, LGR4, PPEF1, GEMIN4, EDDM3A, DYNC2H1, EIF4A1, ARVCF, STXBP5L, MRRF, TMEM177, ANO9, PLPP5, WDR5, TTC34, EBP, SSNA1, DAPK1, CSPP1, LOC645967,
SMARCD3, INPP5B, PER1, ZBTB11, CSDC2, ZNF581, ACHE, CEP135, ATP2A1, TDP2, TSPYL5, CHMP3, CAPRIN1, SULF1, NUDT3, SPHK1, PRKAB1, MS4A3, RAD51AP1, ACSM6, NFKBIB, WFS1, SHISA5, POLR2J, DZIP1,
TRPV3, MYCN, TSNAXIP1, NEK11, GPR68, LIAS, EXTL2, PGPEP1, RBM25, DMPK, IQSEC1, TZMP1, TMTC3, ABCE1, ANKRD42, PLEKHG1, CAB39L, SAV1, INTU, HMGCL, SPON1, TAX1BP3, MXRA5, RNASE1, APLP2,
AHNAK, PLEKHG5, SS18L1, PITPNM3, VAX1, SLC17A5, NPFFR2, SCT, IGFBP5, IL15, PBLD, PMS2, SKIC8, RPL36AL, PIM1, NAA16, NDUFS6, OSCP1, DNM1L, PRSS38, GLDC, ZPBP2, XKR8, SULT1C2, FAT3,
PDE3B, INO80D, FAM174C, KRTCAP3, PSMD1, PLPPR5, BOLA2, TMEM41B, NKX1-2, RPL11, TMEM168, AIFM1, TSC1, SFT2D1, C15orf62, SLC26A3, TOPORS, MCAM, SLC47A2, RBMS1, GYPC, ZER1, H2BC26, UBE2A, TRMT61B,
CPA1, DAW1, F8, FNDC3B, ORC1, LOC100505841, KLHL33, BPIFA3, NAA30, KISS1R, HNRNPL, TRIM39, MRPL10, LRCOL1, CD164L2, AKIRIN1, PDK2, LRRC4C, MS4A13, ZNF423, FXYD6, ERLIN1, RNGTT, SOHLH2, UMODL1,
JKAMP, TET2, LSAMP, FCER1G, RHOT1, BAG4, TREML4, ZNF680, ZNF711, CDC42SE2, PTGR2, PLK2, TRIM71, RXFP1, MTERF1, RETREG3, MKRN3, PPP1R1C, MMP24, CEP170B, QARS1, CBLB, COMMD6, BPHL, CDC37L1,
PTPN22, ACVR1B, TMEM74, SNX4, SERPING1, EMG1, SPRYD4, MARVELD2, TMEM179, IL33R, VAMP7, HEXB, ARSA, ZNF600, STAU1, SLC35F5, CNST, ZNF765, GPCPD1, CTTN, CENPB, CCM2L, SMC4, TUBA4A, ART4,
SOCS7, PLVAP, EFEMP1, TMEM14C, CCL8, SCAPER, REL, BFAR, DIXDC1, AK7, MTCH2, NSUN2, ACE, CDADC1, ZNF726, GPIHBP1, DCAF4L2, MYL6, MECP2, LHX1, MSTO1, BTG1, ZNF831, ZNF236, AMER1,
PEX11G, HOATZ, CGB1, ATP2B1, PAQR3, CALML4, C11orf87, DENR, MMP19, ISCA1, ONECUT2, CYP3A7, CD276, FKBP4, RPS6KL1, ADAMTS6, ZNF560, MRGPRX3, POLE, UBAP1L, CTPS2, DNAJC22, ACP2, MMP24OS, GAS6,
SNX5, ARF4, PPWD1, SPOP, SCN3A, SGPP2, FBXW7, NCS1, CYP4F22, ARFRP1, AURKAIP1, ABI3, PACS2, C9, CD300A, AQR, KHDC4, NCBP3, SLC25A25, RNF217, IP6K1, CNTN5, HEMGN, CDC42SE1, CYP51A1,
SMC3, DNAH7, FRS3, AP4S1, PARP4, GPX8, MS4A1, ID4, SERHL2, SPECC1L, ARHGEF19, NFKB1, GPM6B, TUBA4B, FMOD, GPS1, CARD14, PER2, AUTS2, HEMK1, KIF11, TRIP4, TOGARAM1, PDIA4, SHQ1,
ZNF696, ACKR5, MICB, SIM1, USP39, INTS13, SUPT3H, SMPD2, BBOX1, TRIM38, PUS7, SPNS3, RNASE10, PPM1K, MEOX2, MPV17L2, WTIP, HSPE1, ANKS1A, EIF3L, PLAAT4, LGALS12, MTUS2, ZNF785, INO80C,
LRG1, PPA1, ASPHD2, MRPS7, NAA11, PLEKHG3, WDR44, SDHAF2, CNKSR1, C10orf53, TXK, CCNK, CAPZA2, TGFB1, IGHV6-1, GNS, FETUB, ZNF266, AIDA, COA5, ZNF283, MAP2K4, FXYD5, SLC16A11, METTL21A,
TSPAN7, KLF13, TNFSF8, PSMD3, MAP1LC3B2, MIB1, IGFBP4, SOCS4, BEX5, ANKRD30BL, PML, TMSB10, HRH3, BEST3, SMC6, SPECC1, HOXA13, HADH, WIF1, IFI16, LRRC17, PTPN23, TMEM256-PLSCR3, RFC4, OLFM3,
CFAP52, UBE2E1, ANKHD1, IL22RA1, ATOSA, GPR162, NOVA1, ZNF804A, PRR4, C6orf58, FAM222B, NIBAN1, CFAP161, CHRM1, CKLF, SLC25A29, CD300LF, TRAPPC2B, ZNF692, CORO7-PAM16, XRCC2, TMPRSS13, LRP2BP, DDX1, CD1D,
GATC, AARS2, LCE3B, HSPB6, ELAVL2, ZNF175, ZNF169, ATXN10, CCN1, TIMM44, COPS7B, RPF2, SMAD4, C1orf50, G2E3, ABHD2, ACP5, ATP2A3, RTRAF, TBC1D9B, LRRC37B, DSC3, HPCAL4, OSBPL1A, CDK5R2,
ZNF165, WDR37, XYLT2, MIR9-1HG, EEIG2, STK32B, POLR1G, NUP43, MKI67, ZFP2, PRKCE, ZNF699, NAA25, LIPC, CHD9, GAS2, STON2, BAALC, OLFML1, SBNO1, VSIG10, QTRT1, THOP1, CSDE1, EFCAB8,
IL1RAPL2, CCNDBP1, CCDC134, ZNF519, KRT8, MYO3B, TMEM102, MTRFR, IL2RG, WAS, UQCRC2, PYGL, CEP126, RPN1, NPSR1, ZG16B, H1-2, CABP4, FAS, IFITM3, EMX1, ELK1, COL12A1, ALDH7A1, TMEM240,
CXXC1, SRRM4, VPS35, LEPROTL1, ELP2, PRSS8, MYBL2, EIF2S2, LSM6, CCS, WDR48, CWC25, WDR26, KRT19, CRTAP, ADGRF1, CTTNBP2NL, SMAP2, ATP5PD, ECPAS, CYB5A, EGF, ADPRS, FBXL3, AMOTL1,
TMEM123, SEPHS1, PHYHD1, IKZF5, KMT5C, GRIK4, SECISBP2, RNASEK-C17orf49, PARS2, MTSS2, ALG12, ERICH6B, TTC39B, PLP2, FCER1A, PRR23A, CTDNEP1, EDN2, MAD2L2, UAP1, SKAP1, SNX25, RAD23B, RGS9, NARS2,
OTOG, CXCR5, MYSM1, ZDHHC6, MMD2, CSPG4, ZNF830, SLC39A11, HSH2D, XAB2, CDK5R1, SLC25A52, PSMG3, MYOM1, LTAP1, CHCHD5, ANKRD37, EME2, OCEL1, PARD6A, MCL1, NOXO1, DNAAF1, ACTL7A, BRMS1L,
GOLGA7, PHKG1, HORMAD1, CCDC167, HTATSF1, POU5F1, FUNDC2, MTA3, COXFA4, ANKRD10, METTL16, WDCP, NUP62CL, BRWD3, SLC14A1, PARD3, SQSTM1, TBC1D30, TLCD3A, UBE4A, SLC39A13, NUDT10, MMP17, NAT10, RECQL5,
XRN2, SYCP1, RAB24, CXCL14, MARCHF1, PYROXD1, SGTB, C8orf82, RPL13, PTK2B, ADAMTS12, FBXO47, ZNF180, RPS6KC1, ZNF529, TMEM250, ANTKMT, C10orf67, MED12, ZNF468, ALG10, MCRS1, CSRNP2, WASHC2C, GINS2,
SMAD6, DAPL1, H1-10, CT45A6, PCDHGA3, TRIR, IER5L, MDM4, ZNF557, LAMB2, PEX3, DEFB132, ZNF273, TRAF3IP3, ARRDC2, COL16A1, SERPINB8, NLRP12, IDS, MRPL30, CBX8, LATS2, KLB, NKPD1, DOCK11,
MAMLD1, CACNA2D3, CCDC61, RFTN2, ASB2, MAP3K11, SORCS1, CEP89, SCAMP4, HMX2, PLEKHA1, PRKRA, NDRG1, HLA-C, COL4A2, KCNA1, TRPM1, SAP30, PCSK4, SIK3, FAU, ZNF780B, DNM1, TMEM17, PLAGL1,
GUCY1B1, HUWE1, VPS54, NIPA1, SYPL2, GINS4, BEX4, NKAIN3, ZNF394, SIKE1, APOBEC3G, ARSB, PEBP1, SMC2, BAK1, CHIT1, PLXNB3, FYB1, TMEM126B, ZNF669, GABRB1, BRAT1, ETHE1, LAMC1, SIL1,
CYP4X1, COL21A1, AP1G2, EIF3M, LEAP2, DBNDD1, EIPR1, DAB2, EMCN, ATP5ME, ATXN7L3, SNX16, NUP42, PERP, ANP32E, HAGH, DPYSL3, MIPOL1, PRMT9, EFNA5, JAML, ATP8B3, GARIN5A, JAK3, PRIMPOL,
MATCAP1, TUBAL3, TRIM11, ITGA1, FZR1, VPS33B, STK4, FANCI, PDE7A, IL1RAP, UBXN2A, ZNF575, RPL7, CAVIN2, VPS35L, ZNF275, LRRC73, ZRANB1, OR4E1, SAMD9, ACER3, PARM1, WIPI2, GLI2, MRPL1,
ALG1L2, CDCA4, UBE3C, DUSP7, NLGN2, FTCDNL1, GBX2, TTC6, DBT, TXNRD2, KIAA2013, SLC9A6, EIF6, APOOL, OXTR, CAPN1, PAQR6, RBM6, TSN, TAS2R60, NXF1, LRRC42, KCNE2, METTL1, YKT6,
GIMAP6, MRPL22, TBCE, GTF2A2, LPAR5, RNF13, PUS7L, NUP37, FYB2, NNAT, TCERG1L, XRCC5, SFTA2, PEX2, CBLN2, TRIP12, TM7SF2, ANKRD20A8P, SLC34A2, TMUB2, GPR78, ZKSCAN8, NT5DC2, SPG11, MYH14,
MAGT1, FEM1C, IGFLR1, PRKG1, GTF3A, RHOBTB3, PCGF5, PTGER2, IFNAR2, RNPC3, MTMR1, MBOAT1, MICOS13, SLC26A11, PECR, ARHGAP31, SFMBT1, USP34, NADSYN1, MS4A2, BHLHE23, VANGL2, LMTK1, OR1A2, MRPS10,
RMC1, MED29, RPRML, ADAMTS14, LYRM7, DHX57, ABCF1, MPP7, BPI, PKNOX2, ZNF451, PREP, XBP1, ADNP2, CLHC1, ST8SIA2, CLVS2, ZNF518B, PARP14, ACTR10, ZBTB7B, HEXIM1, BEAN1, ZBTB41, ADAMTS9

Transcription factor: TRIM28 (tripartite motif containing 28)
